# spindle assembly (GO:0051225)

Organism: Rattus norvegicus
Source: miEAA, GO Annotations indirect mature

microRNAs (2):
rno-miR-17-5p, rno-miR-290
